# Dyspepsia

Organism: Homo sapiens
Source: miEAA, MNDR precursor

microRNAs (549):
hsa-let-7a-1, hsa-let-7a-2, hsa-let-7a-3, hsa-let-7b, hsa-let-7c, hsa-let-7d, hsa-let-7e, hsa-let-7f-1, hsa-let-7f-2, hsa-let-7g, hsa-let-7i, hsa-mir-1-1, hsa-mir-1-2, hsa-mir-100, hsa-mir-101-1, hsa-mir-101-2, hsa-mir-103a-1, hsa-mir-103a-2, hsa-mir-103b-1, hsa-mir-103b-2, hsa-mir-105-1, hsa-mir-105-2, hsa-mir-106a, hsa-mir-106b, hsa-mir-107,
hsa-mir-10a, hsa-mir-10b, hsa-mir-1179, hsa-mir-1180, hsa-mir-1181, hsa-mir-1183, hsa-mir-1184-1, hsa-mir-1202, hsa-mir-1207, hsa-mir-122, hsa-mir-1224, hsa-mir-1227, hsa-mir-1228, hsa-mir-1229, hsa-mir-1231, hsa-mir-1233-1, hsa-mir-1233-2, hsa-mir-1234, hsa-mir-1236, hsa-mir-124-1, hsa-mir-124-2, hsa-mir-124-3, hsa-mir-1245a, hsa-mir-1245b, hsa-mir-1246,
hsa-mir-1247, hsa-mir-1249, hsa-mir-1256, hsa-mir-1258, hsa-mir-125a, hsa-mir-125b-1, hsa-mir-125b-2, hsa-mir-126, hsa-mir-1260a, hsa-mir-1266, hsa-mir-127, hsa-mir-1271, hsa-mir-1273c, hsa-mir-1275, hsa-mir-128-1, hsa-mir-128-2, hsa-mir-1285-1, hsa-mir-1285-2, hsa-mir-1286, hsa-mir-1287, hsa-mir-129-1, hsa-mir-129-2, hsa-mir-1290, hsa-mir-1293, hsa-mir-1296,
hsa-mir-1297, hsa-mir-1299, hsa-mir-1301, hsa-mir-1302-1, hsa-mir-1302-2, hsa-mir-1302-3, hsa-mir-1302-4, hsa-mir-1302-5, hsa-mir-1302-6, hsa-mir-1302-7, hsa-mir-1302-8, hsa-mir-1303, hsa-mir-1305, hsa-mir-130a, hsa-mir-130b, hsa-mir-132, hsa-mir-1322, hsa-mir-1323, hsa-mir-133a-1, hsa-mir-133a-2, hsa-mir-133b, hsa-mir-134, hsa-mir-135a-1, hsa-mir-135a-2, hsa-mir-135b,
hsa-mir-136, hsa-mir-138-1, hsa-mir-138-2, hsa-mir-139, hsa-mir-140, hsa-mir-141, hsa-mir-142, hsa-mir-143, hsa-mir-144, hsa-mir-145, hsa-mir-1469, hsa-mir-146a, hsa-mir-146b, hsa-mir-1471, hsa-mir-147a, hsa-mir-147b, hsa-mir-148a, hsa-mir-148b, hsa-mir-149, hsa-mir-150, hsa-mir-151a, hsa-mir-151b, hsa-mir-152, hsa-mir-153-1, hsa-mir-153-2,
hsa-mir-154, hsa-mir-155, hsa-mir-15a, hsa-mir-15b, hsa-mir-16-1, hsa-mir-16-2, hsa-mir-17, hsa-mir-181a-1, hsa-mir-181a-2, hsa-mir-181b-1, hsa-mir-181b-2, hsa-mir-181c, hsa-mir-181d, hsa-mir-182, hsa-mir-1827, hsa-mir-183, hsa-mir-185, hsa-mir-186, hsa-mir-187, hsa-mir-188, hsa-mir-18a, hsa-mir-18b, hsa-mir-1909, hsa-mir-190a, hsa-mir-190b,
hsa-mir-191, hsa-mir-1915, hsa-mir-192, hsa-mir-193a, hsa-mir-193b, hsa-mir-194-1, hsa-mir-194-2, hsa-mir-195, hsa-mir-196a-1, hsa-mir-196a-2, hsa-mir-196b, hsa-mir-197, hsa-mir-1972-1, hsa-mir-198, hsa-mir-199a-1, hsa-mir-199a-2, hsa-mir-199b, hsa-mir-19a, hsa-mir-19b-1, hsa-mir-19b-2, hsa-mir-200a, hsa-mir-200b, hsa-mir-200c, hsa-mir-202, hsa-mir-203a,
hsa-mir-204, hsa-mir-205, hsa-mir-208a, hsa-mir-208b, hsa-mir-20a, hsa-mir-20b, hsa-mir-21, hsa-mir-210, hsa-mir-211, hsa-mir-2110, hsa-mir-212, hsa-mir-214, hsa-mir-215, hsa-mir-216a, hsa-mir-216b, hsa-mir-217, hsa-mir-218-1, hsa-mir-218-2, hsa-mir-22, hsa-mir-221, hsa-mir-222, hsa-mir-223, hsa-mir-224, hsa-mir-2355, hsa-mir-23a,
hsa-mir-23b, hsa-mir-24-1, hsa-mir-24-2, hsa-mir-25, hsa-mir-26a-1, hsa-mir-26a-2, hsa-mir-26b, hsa-mir-27a, hsa-mir-27b, hsa-mir-28, hsa-mir-2861, hsa-mir-296, hsa-mir-297, hsa-mir-298, hsa-mir-299, hsa-mir-29a, hsa-mir-29b-1, hsa-mir-29b-2, hsa-mir-29c, hsa-mir-300, hsa-mir-301a, hsa-mir-301b, hsa-mir-302a, hsa-mir-302b, hsa-mir-302c,
hsa-mir-302d, hsa-mir-302e, hsa-mir-302f, hsa-mir-30a, hsa-mir-30b, hsa-mir-30c-1, hsa-mir-30c-2, hsa-mir-30d, hsa-mir-30e, hsa-mir-31, hsa-mir-3130-1, hsa-mir-3130-2, hsa-mir-3148, hsa-mir-3151, hsa-mir-3163, hsa-mir-3179-1, hsa-mir-3179-2, hsa-mir-3179-3, hsa-mir-3186, hsa-mir-3196, hsa-mir-32, hsa-mir-320a, hsa-mir-320b-1, hsa-mir-320b-2, hsa-mir-320c-1,
hsa-mir-320c-2, hsa-mir-320d-1, hsa-mir-320d-2, hsa-mir-320e, hsa-mir-323a, hsa-mir-323b, hsa-mir-324, hsa-mir-325, hsa-mir-326, hsa-mir-328, hsa-mir-329-1, hsa-mir-329-2, hsa-mir-330, hsa-mir-331, hsa-mir-335, hsa-mir-337, hsa-mir-338, hsa-mir-339, hsa-mir-33a, hsa-mir-33b, hsa-mir-340, hsa-mir-342, hsa-mir-345, hsa-mir-346, hsa-mir-34a,
hsa-mir-34b, hsa-mir-34c, hsa-mir-361, hsa-mir-362, hsa-mir-363, hsa-mir-365a, hsa-mir-365b, hsa-mir-367, hsa-mir-369, hsa-mir-370, hsa-mir-371a, hsa-mir-372, hsa-mir-373, hsa-mir-374a, hsa-mir-374b, hsa-mir-375, hsa-mir-376a-1, hsa-mir-376a-2, hsa-mir-376b, hsa-mir-376c, hsa-mir-377, hsa-mir-378a, hsa-mir-378b, hsa-mir-378c, hsa-mir-378d-1,
hsa-mir-378d-2, hsa-mir-378e, hsa-mir-378f, hsa-mir-378g, hsa-mir-378h, hsa-mir-378i, hsa-mir-379, hsa-mir-381, hsa-mir-382, hsa-mir-383, hsa-mir-384, hsa-mir-3940, hsa-mir-409, hsa-mir-410, hsa-mir-411, hsa-mir-421, hsa-mir-422a, hsa-mir-423, hsa-mir-424, hsa-mir-425, hsa-mir-4257, hsa-mir-429, hsa-mir-4306, hsa-mir-431, hsa-mir-432,
hsa-mir-433, hsa-mir-448, hsa-mir-449a, hsa-mir-449b, hsa-mir-449c, hsa-mir-450a-1, hsa-mir-450a-2, hsa-mir-450b, hsa-mir-451a, hsa-mir-451b, hsa-mir-452, hsa-mir-454, hsa-mir-455, hsa-mir-483, hsa-mir-484, hsa-mir-485, hsa-mir-486-1, hsa-mir-487a, hsa-mir-487b, hsa-mir-488, hsa-mir-489, hsa-mir-490, hsa-mir-491, hsa-mir-492, hsa-mir-493,
hsa-mir-494, hsa-mir-495, hsa-mir-497, hsa-mir-498, hsa-mir-499a, hsa-mir-499b, hsa-mir-500a, hsa-mir-500b, hsa-mir-501, hsa-mir-502, hsa-mir-503, hsa-mir-504, hsa-mir-505, hsa-mir-506, hsa-mir-507, hsa-mir-508, hsa-mir-509-1, hsa-mir-509-2, hsa-mir-509-3, hsa-mir-510, hsa-mir-511, hsa-mir-512-1, hsa-mir-512-2, hsa-mir-513a-1, hsa-mir-513a-2,
hsa-mir-513b, hsa-mir-513c, hsa-mir-514a-1, hsa-mir-514a-2, hsa-mir-514a-3, hsa-mir-515-1, hsa-mir-515-2, hsa-mir-516a-1, hsa-mir-516a-2, hsa-mir-516b-1, hsa-mir-516b-2, hsa-mir-517a, hsa-mir-517c, hsa-mir-518a-1, hsa-mir-518a-2, hsa-mir-518b, hsa-mir-518c, hsa-mir-518e, hsa-mir-518f, hsa-mir-519a-1, hsa-mir-519a-2, hsa-mir-519b, hsa-mir-519c, hsa-mir-519d, hsa-mir-519e,
hsa-mir-520a, hsa-mir-520b, hsa-mir-520c, hsa-mir-520d, hsa-mir-520e, hsa-mir-520f, hsa-mir-520g, hsa-mir-520h, hsa-mir-521-1, hsa-mir-521-2, hsa-mir-522, hsa-mir-523, hsa-mir-524, hsa-mir-525, hsa-mir-526a-1, hsa-mir-526a-2, hsa-mir-526b, hsa-mir-527, hsa-mir-532, hsa-mir-539, hsa-mir-542, hsa-mir-544a, hsa-mir-544b, hsa-mir-545, hsa-mir-548a-1,
hsa-mir-548a-2, hsa-mir-548a-3, hsa-mir-548b, hsa-mir-548c, hsa-mir-548d-1, hsa-mir-548d-2, hsa-mir-550a-1, hsa-mir-550a-2, hsa-mir-550a-3, hsa-mir-550b-1, hsa-mir-550b-2, hsa-mir-551a, hsa-mir-552, hsa-mir-557, hsa-mir-561, hsa-mir-564, hsa-mir-567, hsa-mir-569, hsa-mir-570, hsa-mir-571, hsa-mir-572, hsa-mir-574, hsa-mir-575, hsa-mir-577, hsa-mir-582,
hsa-mir-583, hsa-mir-584, hsa-mir-589, hsa-mir-590, hsa-mir-591, hsa-mir-592, hsa-mir-593, hsa-mir-595, hsa-mir-596, hsa-mir-598, hsa-mir-599, hsa-mir-600, hsa-mir-601, hsa-mir-602, hsa-mir-603, hsa-mir-605, hsa-mir-608, hsa-mir-610, hsa-mir-611, hsa-mir-612, hsa-mir-614, hsa-mir-615, hsa-mir-616, hsa-mir-617, hsa-mir-619,
hsa-mir-621, hsa-mir-622, hsa-mir-624, hsa-mir-625, hsa-mir-627, hsa-mir-628, hsa-mir-629, hsa-mir-630, hsa-mir-632, hsa-mir-633, hsa-mir-635, hsa-mir-636, hsa-mir-637, hsa-mir-638, hsa-mir-640, hsa-mir-641, hsa-mir-642a, hsa-mir-642b, hsa-mir-646, hsa-mir-647, hsa-mir-648, hsa-mir-650, hsa-mir-652, hsa-mir-654, hsa-mir-655,
hsa-mir-657, hsa-mir-658, hsa-mir-659, hsa-mir-660, hsa-mir-661, hsa-mir-662, hsa-mir-663a, hsa-mir-663b, hsa-mir-664a, hsa-mir-668, hsa-mir-671, hsa-mir-675, hsa-mir-7-1, hsa-mir-7-2, hsa-mir-7-3, hsa-mir-708, hsa-mir-711, hsa-mir-718, hsa-mir-744, hsa-mir-758, hsa-mir-760, hsa-mir-765, hsa-mir-766, hsa-mir-767, hsa-mir-769,
hsa-mir-873, hsa-mir-874, hsa-mir-885, hsa-mir-9-1, hsa-mir-9-2, hsa-mir-9-3, hsa-mir-922, hsa-mir-92a-1, hsa-mir-92a-2, hsa-mir-92b, hsa-mir-93, hsa-mir-933, hsa-mir-935, hsa-mir-938, hsa-mir-941-1, hsa-mir-941-3, hsa-mir-941-4, hsa-mir-942, hsa-mir-944, hsa-mir-95, hsa-mir-96, hsa-mir-98, hsa-mir-99a, hsa-mir-99b
